ZNF92 (zinc finger protein 92)
Homo sapiens, ChEA3 tissue library, skin

Content: genes co-expressed with the factor in samples of this tissue

Co-expressed genes (300):
CECR2, LIN28B, CTD-2561J22.2, ACVR2B, MSH2, LIN28A, TRIM71, SALL4, IGF2BP1, L1TD1, BNIP3P9, RP5-1155K23.4, STRBP, USP44, NR6A1, PSIP1, SEPHS1, DNMT3B, BEND4, NLN, CRIP3, AC124312.1, ZNF730, MATR3, ANKRD18CP,
ZNF678, TET1, WNK3, SINHCAF, RIMS4, GRID2, JADE1, ADD2, KLHL23, JARID2, UNC5D, CRIPTO, CAMKV, USP9X, FAM169A, TUNAR, SMARCA5, POLR3G, SALL2, MED12L, BUB1B, KIF5C, CRYGEP, KLKB1, BNIP3P22,
MSH6, ZNF525, RP11-554D14.2, MDN1, ZFP42, SYT1, ZIC5, NAP1L3, ARID3B, ZNF121, PROKR1, CBX2, PIM2, GABRB3, LARP7, TERF1, ZNF462, CNTNAP2, MSANTD3-TMEFF1, H1-6, TMEM178B, FZD5, TAFA4, TUBB2B, VRTN,
IGF2BP3, RCOR2, VWDE, VASH2, SNRPN, ARHGAP19, PDE9A, BLM, KCNG3, KBTBD8, STK26, RASL11B, NFE2L3, NUDT10, ORC1, TRIM24, GABRA5, CEBPZ, ZIC3, G3BP1, KIF1A, JAKMIP2, SET, DPPA4, N4BP2,
PHF21B, TEX15, AASS, NMRK2, PRM1, ANAPC1, ZNF732, NANOG, PDZD4, XRCC5, OTX2, DGKK, OGDHL, KDM1A, NUP205, SYT6, TMEM132B, LRRC3B, ZDHHC22, SP4, H2BC14, XPO1, CHD7, PHC1, DCP2,
ZNF724, ANOS1, APELA, KDM6A, IL17RD, ZNF589, PRDM14, KLHDC7A, RP11-255A11.4, UNC13A, H1-3, DNA2, CALB1, RP11-420K14.3, WDHD1, NASP, LIG3, RP11-277E18.2, NUCKS1, ADGRV1, PCDHA11, H2BC9, UGP2, SEMA6A, LL0XNC01-16G2.1,
PPP1CC, KIRREL2, CHST4, PHC1P1, HSPA4, ZNF551, CNMD, CENPVL1, RP11-141O19.1, PFAS, GALNT17, AZIN1, YBX2, RP11-520B13.8, HAUS6, ZDHHC19, BEND3, MIS18BP1, AC027612.4, SYT4, NLGN4X, PODXL, ZNF714, H2BC6, NKAIN1,
ZIC2, NUP107, ZNF695, ZNF107, RP11-524C21.1, USP28, DSCC1, CD24, PROM1, TICRR, FNBP1L, JPH3, RP5-862P8.2, JMJD1C, RP11-114H24.2, RAB17, CBS, GULP1, FAM131B, HSP90AB1, ZNF850, RBM12, SCN4A, HELLS, SLC7A3,
FUBP1, RBM27, ZNF93, RP1-302G2.5, ZNF204P, CDCA7L, PPM1E, GLDC, CPSF6, N4BP3, SMARCC1, RAB15, TXLNG, RAB3C, CALCR, GPR160, NUP155, TEK, GRPR, NPM1, PPAT, RP11-168P6.2, ZNF423, GABRQ, GFPT2,
ADAMTS20, SLC2A3, PCDHAC1, ADCY2, PAWR, HNRNPC, E2F5, LAPTM4B, SCG3, MCRIP2P1, KNTC1, HSPD1, QTRT1P1, ICE1, FREM2, IGSF21, EPHA7, MSX2P1, GDF3, POU2F1, CRMP1, H2BC10, KLHL4, RNF2P1, KNOP1,
CACNA1I, HPCAL4, AGTPBP1, ABCB10P1, ZSCAN10, FGFBP3, POLA1, RP11-382A20.3, ZNF398, ALPK3, DLGAP5, DTL, CACNG5, H1-5, H2BC7, MCM10, AGPAT5, PAICS, ENHO, SUPT20HL2, KDM5B, HOMER1, ZNF253, CENPH, PIPOX,
FGFR4, CSE1L, CRABP1, RAB39A, HLA-DPB2, NUDT21, UBA2, IQGAP2, GPR19, ENTREP2, HDAC2, TSPAN33, TBX22, PRIM1, CHML, LRRN1, ADCYAP1R1, MYCLP1, CDC6, LHFPL4, GHRHR, AIF1L, CGNL1, RP11-240B13.2, NNAT
